polymyalgia
Homo sapiens, Harmonizome dataset GeneRIF Biological Term Annotations

Set type: biological term
Association: gene-biological term associations from literature-supported statements describing functions of genes
Measurement: association by literature curation

Genes (11):
- HLA-DRB1 (major histocompatibility complex, class II, DR beta 1)
- ICAM1 (intercellular adhesion molecule 1)
- IFNG (interferon gamma)
- IL10 (interleukin 10)
- IL13 (interleukin 13)
- KLRB1 (killer cell lectin like receptor B1)
- KLRK1 (killer cell lectin like receptor K1)
- MX1 (MX dynamin like GTPase 1)
- TLR4 (toll like receptor 4)
- TLR9 (toll like receptor 9)
- TNF (tumor necrosis factor)
